# abnormal thyroid gland development

Organism: Mus musculus (genes given as human orthologs)
Source: Harmonizome dataset MPO Gene-Phenotype Associations
Set type: phenotype
Association: gene-phenotype associations from phenotyping studies of knockout mice
Measurement: association by various assays depending on phenotype

failure or abnormality in the formation of the thyroid gland during organogenesis (Mammalian Phenotype Ontology, MP_0003421)

Genes (13):
- CRKL (CRK like proto-oncogene, adaptor protein)
- EYA1 (EYA transcriptional coactivator and phosphatase 1)
- FOXE1 (forkhead box E1)
- HHEX (hematopoietically expressed homeobox)
- HOXA3 (homeobox A3)
- HOXA5 (homeobox A5)
- NKX2-1 (NK2 homeobox 1)
- PAX3 (paired box 3)
- PAX8 (paired box 8)
- PAX9 (paired box 9)
- RIPPLY3 (ripply transcriptional repressor 3)
- TBX1 (T-box transcription factor 1)
- TPO (thyroid peroxidase)

Link: http://www.informatics.jax.org/searches/Phat.cgi?id=MP:0003421
